# Peutz-Jeghers Syndrome

Organism: Homo sapiens
Source: Harmonizome dataset DisGeNET Gene-Disease Associations
Set type: disease
Association: gene-disease associations curated from genetic association studies
Measurement: genetic association by data aggregation from genome-wide association and other genetic association studies

OMIM mapping confirmed by DO. [SN]. (Human Disease Ontology, DOID_3852)

Genes (68):
- SLC25A21 (solute carrier family 25 member 21)
- CDC37 (cell division cycle 37, HSP90 cochaperone)
- PTPRH (protein tyrosine phosphatase receptor type H)
- PRKAR1A (protein kinase cAMP-dependent type I regulatory subunit alpha)
- ARID3A (AT-rich interaction domain 3A)
- CAB39 (calcium binding protein 39)
- TSC2 (TSC complex subunit 2)
- PPFIA1 (PPFI scaffold protein A1)
- CTNNB1 (catenin beta 1)
- ESR1 (estrogen receptor 1)
- APRT (adenine phosphoribosyltransferase)
- MT-CO2 (mitochondrially encoded cytochrome c oxidase II)
- PTEN (phosphatase and tensin homolog)
- STRADA (STE20 related adaptor alpha)
- DEFA5 (defensin alpha 5)
- SMAD4 (SMAD family member 4)
- BRCA2 (BRCA2 DNA repair associated)
- WNT5A (Wnt family member 5A)
- PRKAA1 (protein kinase AMP-activated catalytic subunit alpha 1)
- TSC1 (TSC complex subunit 1)
- SMARCA4 (SWI/SNF related BAF chromatin remodeling complex subunit ATPase 4)
- VHL (von Hippel-Lindau tumor suppressor)
- ODC1 (ornithine decarboxylase 1)
- HSP90AA1 (heat shock protein 90 alpha family class A member 1)
- SLC12A3 (solute carrier family 12 member 3)
- FAP (fibroblast activation protein alpha)
- MSH6 (mutS homolog 6)
- MUTYH (mutY DNA glycosylase)
- CDKN2A (cyclin dependent kinase inhibitor 2A)
- EGFR (epidermal growth factor receptor)
- FNDC3A (fibronectin type III domain containing 3A)
- MARK1 (microtubule affinity regulating kinase 1)
- BRCA1 (BRCA1 DNA repair associated)
- NKX2-5 (NK2 homeobox 5)
- IFITM1 (interferon induced transmembrane protein 1)
- CYP19A1 (cytochrome P450 family 19 subfamily A member 1)
- CHEK2 (checkpoint kinase 2)
- NR1I2 (nuclear receptor subfamily 1 group I member 2)
- F2R (coagulation factor II thrombin receptor)
- SMAD2 (SMAD family member 2)
- MYH11 (myosin heavy chain 11)
- CPAP (centrosome assembly and centriole elongation protein)
- STK11IP (serine/threonine kinase 11 interacting protein)
- GNAS (GNAS complex locus)
- REN (renin)
- MEN1 (menin 1)
- CDX2 (caudal type homeobox 2)
- STK11 (serine/threonine kinase 11)
- IL11 (interleukin 11)
- INHA (inhibin subunit alpha)
- TP53 (tumor protein p53)
- PTGS2 (prostaglandin-endoperoxide synthase 2)
- CYP2B6 (cytochrome P450 family 2 subfamily B member 6)
- TESC (tescalcin)
- PRKAA2 (protein kinase AMP-activated catalytic subunit alpha 2)
- MAP2K4 (mitogen-activated protein kinase kinase 4)
- LIAS (lipoic acid synthetase)
- STAT3 (signal transducer and activator of transcription 3)
- MTOR (mechanistic target of rapamycin kinase)
- MFAP1 (microfibril associated protein 1)
- ENG (endoglin)
- KRAS (KRas proto-oncogene, GTPase)
- APC (APC regulator of Wnt signaling pathway)
- PRKAB1 (protein kinase AMP-activated non-catalytic subunit beta 1)
- BUB1 (BUB1 mitotic checkpoint serine/threonine kinase)
- MARK4 (microtubule affinity regulating kinase 4)
- NEK6 (NIMA related kinase 6)
- SLC52A2 (solute carrier family 52 member 2)

Link: https://www.disgenet.org/browser/0/1/0/C0031269
